Type 1 fibers relatively smaller than type 2 fibers
Homo sapiens, DisGeNET, all sources

UMLS: C4025571
Class: Finding

Score 0.1 to 0.3 (6):
- ACTA1 (actin alpha 1, skeletal muscle)
- MYH7 (myosin heavy chain 7)
- RYR1 (ryanodine receptor 1)
- TPM2 (tropomyosin 2)
- TPM3 (tropomyosin 3)
- SELENON (selenoprotein N)
